# intestine (part 2 of 9)

Organism: Caenorhabditis elegans
Source: WormBase anatomy annotations
Further genes annotated only to more specific terms: 619

A chain of very large cuboidal cells forming a wide central lumen in which food arrives from the posterior pharynx, is digested, and from which waste products proceed to the rectum.  Intestinal rings form in groups of two and four cells surrounding the common lumen; thus the epithelium is only one cell deep at any point, with neighboring cells firmly secured to their neighbors by apical adherens junctions.  These cells have very large nuclei and many large vacuoles, yolk granules, and other inclusions; the latter increase in number and electron density as the animal ages.

Genes expressed here, continued:
- epg-3: WBPaper00006525; WBPaper00036384
- dod-17: WBPaper00041915 | enriched, WBPaper00026980; WBPaper00037950; WBPaper00049334; 1 more
- valv-1: enriched, WBPaper00026980; WBPaper00040985; WBPaper00065841
- lis-1 (Lissencephaly-1 homolog): WBPaper00004895
- clec-150: enriched, WBPaper00037950; WBPaper00049334; WBPaper00051039; 2 more
- F54D1.6: enriched, WBPaper00037950; WBPaper00051039; WBPaper00051245; 1 more
- dhs-25: enriched, WBPaper00026980; WBPaper00037950; WBPaper00040985; 2 more
- hsp-12.6: WBPaper00041915
- C18A11.3: enriched, WBPaper00037950; WBPaper00050990; WBPaper00051039; 1 more
- ifp-1: WBPaper00024590; WBPaper00053796; WBPaper00059330 | enriched, WBPaper00037950; WBPaper00051039
- gly-13: WBPaper00003352 | enriched, WBPaper00040985; WBPaper00050990
- unc-18 (Acetylcholine regulator unc-18): WBPaper00048469
- adm-4: WBPaper00006525; WBPaper00062614 | enriched, WBPaper00050990
- T07D3.4 (Nucleotidyltransferase family protein;W02B3.4-like N-terminal domain-containing protein): enriched, WBPaper00026980; WBPaper00037950; WBPaper00040985; 4 more
- haf-9: WBPaper00006525; WBPaper00024561; WBPaper00033097 | enriched, WBPaper00037950; WBPaper00040985; WBPaper00051039
- pad-2 (GDP-fucose protein O-fucosyltransferase 2): WBPaper00006525; WBPaper00024260
- C06H5.6: enriched, WBPaper00037950; WBPaper00050990; WBPaper00051039; 1 more
- fbxa-61: enriched, WBPaper00037950; WBPaper00049334; WBPaper00050990; 1 more
- ugt-5: enriched, WBPaper00037950; WBPaper00049334; WBPaper00050990; 2 more
- ztf-8: WBPaper00027683; WBPaper00029055; WBPaper00045881
- C35A11.4: enriched, WBPaper00026980; WBPaper00037950; WBPaper00040985; 3 more
- B0228.7: WBPaper00006525 | enriched, WBPaper00026980; WBPaper00029359; WBPaper00037950; 1 more
- endu-2: WBPaper00055032; WBPaper00059294; WBPaper00061106 | enriched, WBPaper00026980; WBPaper00037950; WBPaper00049334; 1 more
- ifc-1: WBPaper00059330 | enriched, WBPaper00026980; WBPaper00037950; WBPaper00051039 | partial, WBPaper00024590
- R05G6.10: WBPaper00044287 | enriched, WBPaper00040985
- gcy-1: WBPaper00027174
- somi-1: WBPaper00040280
- sli-1: WBPaper00041856
- F09G2.1: enriched, WBPaper00026980; WBPaper00037950; WBPaper00049334; 1 more
- C18B2.5: enriched, WBPaper00026980; WBPaper00037950; WBPaper00040985; 3 more
- zip-5: WBPaper00029055 | enriched, WBPaper00026980; WBPaper00046338; WBPaper00051039
- sra-6: WBPaper00060815 | enriched, WBPaper00029359
- T02D1.8: enriched, WBPaper00049334; WBPaper00051039; WBPaper00051245
- glna-1: WBPaper00005281 | partial, WBPaper00005281
- ddn-2: WBPaper00053550
- vha-8: WBPaper00027625 | enriched, WBPaper00029359
- skr-12: WBPaper00053550
- slc-17.3 (putative transporter slc-17.3): WBPaper00006525 | enriched, WBPaper00026980; WBPaper00037950; WBPaper00049334; 1 more
- F55G11.2 (CUB-like domain-containing protein): WBPaper00044005 | enriched, WBPaper00037950; WBPaper00049334; WBPaper00051039
- ceh-60: WBPaper00056550 | enriched, WBPaper00050990; WBPaper00051039; WBPaper00065841
- zip-12: enriched, WBPaper00037950; WBPaper00046338; WBPaper00051039; 2 more
- R09H10.5: WBPaper00003859 | enriched, WBPaper00037950; WBPaper00051039; WBPaper00065841
- hadb-1: WBPaper00006525 | enriched, WBPaper00029359; WBPaper00037950
- Y32F6B.1: enriched, WBPaper00037950; WBPaper00051039; WBPaper00051245; 1 more
- acox-1.1: WBPaper00036473; WBPaper00066633 | enriched, WBPaper00037950; WBPaper00051039
- djr-1.1: WBPaper00041086
- tir-1: WBPaper00006525; WBPaper00024676 | enriched, WBPaper00026980; WBPaper00040985
- cima-1: WBPaper00043941
- pals-23: enriched, WBPaper00026980; WBPaper00037950; WBPaper00049334; 1 more
- spin-1 (Major facilitator superfamily (MFS) profile domain-containing protein): WBPaper00006525 | enriched, WBPaper00026980; WBPaper00029359; WBPaper00040985; 1 more
- K08D12.3: WBPaper00006525; WBPaper00044833 | enriched, WBPaper00026980; WBPaper00029359
- F25E2.3: enriched, WBPaper00037950; WBPaper00050990; WBPaper00051245
- ceh-38: WBPaper00003098; WBPaper00029055 | enriched, WBPaper00051245
- csb-1: enriched, WBPaper00050990 | partial, WBPaper00005346
- sid-5: WBPaper00041563 | enriched, WBPaper00026980; WBPaper00037950; WBPaper00061340
- snt-2: WBPaper00042242 | enriched, WBPaper00050990
- gst-26: enriched, WBPaper00037950; WBPaper00040985; WBPaper00049334; 2 more
- Y39B6A.1: enriched, WBPaper00028802; WBPaper00051039; WBPaper00065841
- T13G4.4: enriched, WBPaper00050990; WBPaper00051245
- F54E2.1: enriched, WBPaper00026980; WBPaper00049334; WBPaper00050990; 2 more
- dpy-31: WBPaper00027758; WBPaper00035910 | enriched, WBPaper00026980; WBPaper00029359
- T10B5.7: enriched, WBPaper00028802; WBPaper00037950; WBPaper00049334; 2 more
- alh-12: enriched, WBPaper00026980; WBPaper00028802; WBPaper00051039
- dod-19: enriched, WBPaper00026980; WBPaper00037950; WBPaper00049334; 3 more
- ZK1320.2: enriched, WBPaper00026980; WBPaper00028802; WBPaper00037950; 3 more
- prx-5: WBPaper00044266 | enriched, WBPaper00037950; WBPaper00051039
- ZC239.16: enriched, WBPaper00037950; WBPaper00049334; WBPaper00050990; 1 more
- etfa-1: WBPaper00006525 | enriched, WBPaper00026980; WBPaper00029359
- math-40: enriched, WBPaper00026980; WBPaper00037950; WBPaper00049334; 1 more
- mpst-3: enriched, WBPaper00026980; WBPaper00037950; WBPaper00040985; 3 more
- C42D8.1: enriched, WBPaper00037950; WBPaper00049334; WBPaper00050990; 1 more
- unc-85: WBPaper00066721 | enriched, WBPaper00026980
- cap-1: WBPaper00006525; WBPaper00065093
- lyst-1: WBPaper00049170 | enriched, WBPaper00037950; WBPaper00061340
- pgrn-1: WBPaper00038205 | enriched, WBPaper00037950; WBPaper00049334; WBPaper00051039; 2 more
- cdk-4: WBPaper00003752
- skr-5: enriched, WBPaper00026980; WBPaper00037950; WBPaper00051245 | partial, WBPaper00038525; WBPaper00059442
- mir-52 (ncRNA): WBPaper00036127
- mtm-1: WBPaper00038317
- asah-2: enriched, WBPaper00026980; WBPaper00037950; WBPaper00049334; 2 more
- gon-1 (A disintegrin and metalloproteinase with thrombospondin motifs gon-1;Peptidase M12B domain-containing protein): WBPaper00048391 | enriched, WBPaper00029359
- dhs-9: WBPaper00006525; WBPaper00054299 | enriched, WBPaper00029359
- aly-2 (Chromatin target of PRMT1 protein C-terminal domain-containing protein): WBPaper00041419 | enriched, WBPaper00026980
- ceh-23 (Homeobox protein ceh-23): partial, WBPaper00006525 | uncertain, WBPaper00039825
- swsn-7: WBPaper00006525 | enriched, WBPaper00026980; WBPaper00029359
- acl-4: WBPaper00006525 | enriched, WBPaper00029359; WBPaper00040985
- F32H5.1: enriched, WBPaper00026980; WBPaper00037950; WBPaper00049334; 1 more
- acl-1: enriched, WBPaper00037950; WBPaper00040985; WBPaper00049334; 1 more
- kola-5: enriched, WBPaper00028802; WBPaper00037950; WBPaper00049334; 2 more
- hprt-1: enriched, WBPaper00051039; WBPaper00061340; WBPaper00061651
- srx-41: enriched, WBPaper00026980 | partial, WBPaper00029055
- crld-1: WBPaper00055605
- pals-24: enriched, WBPaper00037950; WBPaper00049334; WBPaper00050990; 1 more
- F23H12.3: enriched, WBPaper00026980; WBPaper00037950; WBPaper00040985; 2 more
- dec-7 (Defecation cycle abnormal dec-7): WBPaper00065282 | enriched, WBPaper00037950; WBPaper00050990; WBPaper00051039; 1 more
- rpl-41.2: enriched, WBPaper00026980; WBPaper00061651
- hrg-9: WBPaper00064607 | enriched, WBPaper00037950; WBPaper00050990; WBPaper00061340
- lpin-1: WBPaper00033438 | enriched, WBPaper00029359
- pxn-1: WBPaper00046086
- ama-1: uncertain, WBPaper00002044
- W02B12.1: enriched, WBPaper00026980; WBPaper00037950; WBPaper00051039; 1 more
- folt-1: WBPaper00006525; WBPaper00029344
- srxa-14: WBPaper00006525; WBPaper00053510
- lin-13: WBPaper00006525; WBPaper00004202 | enriched, WBPaper00029359; WBPaper00040985
- atfs-1: WBPaper00035985 | enriched, WBPaper00026980; WBPaper00040985
- clec-38: WBPaper00031828
- dgat-2: enriched, WBPaper00037950; WBPaper00040985; WBPaper00051039; 1 more
- clc-25 (uncharacterized protein): enriched, WBPaper00037950; WBPaper00049334; WBPaper00050990; 1 more
- clec-50: WBPaper00005382 | enriched, WBPaper00037950; WBPaper00049334; WBPaper00051039; 2 more
- lec-6: WBPaper00027758; WBPaper00037859 | enriched, WBPaper00037950; WBPaper00051039; WBPaper00061651; 1 more
- dop-4: WBPaper00026646
- tbc-10: WBPaper00006525 | enriched, WBPaper00040985; WBPaper00050990
- nlp-3: WBPaper00004975 | enriched, WBPaper00026980
- pals-22: WBPaper00064532 | enriched, WBPaper00050990
- glo-3: WBPaper00032168 | enriched, WBPaper00037950; WBPaper00049334; WBPaper00051039
- exos-1 (Exosome complex component CSL4 homolog): WBPaper00006525 | enriched, WBPaper00050990 | partial, WBPaper00006525
- ser-3: WBPaper00006525; WBPaper00028562 | enriched, WBPaper00029359
- his-24: WBPaper00006525; WBPaper00041915 | enriched, WBPaper00026980; WBPaper00029359; WBPaper00040985
- cul-6: WBPaper00053300; WBPaper00059442
- drd-5: enriched, WBPaper00037950; WBPaper00051245; WBPaper00065841
- mxl-1: WBPaper00003190 | enriched, WBPaper00026980
- clc-19: enriched, WBPaper00026980; WBPaper00037950; WBPaper00040985; 3 more
- prmt-6: enriched, WBPaper00037950; WBPaper00050990; WBPaper00051039; 2 more
- aipl-1: WBPaper00038403
- zip-2: WBPaper00041034 | enriched, WBPaper00026980; WBPaper00040985; WBPaper00051039
- C29F7.2: enriched, WBPaper00026980; WBPaper00037950; WBPaper00049334; 2 more | partial, WBPaper00037704
- T09B4.4: enriched, WBPaper00026980; WBPaper00037950; WBPaper00049334; 2 more
- nkat-1: uncertain, WBPaper00046333
- aex-1: enriched, WBPaper00037950; WBPaper00049334; WBPaper00050990; 1 more | partial, WBPaper00005092
- wdr-23: WBPaper00006525; WBPaper00032980; WBPaper00042215
- nlp-2: WBPaper00003915; WBPaper00004975
- cth-2: enriched, WBPaper00026980; WBPaper00029359; WBPaper00040985; 1 more
- asp-4: enriched, WBPaper00051039; WBPaper00061651
- nhr-64: WBPaper00006412 | enriched, WBPaper00037950; WBPaper00046338; WBPaper00049334
- Y51A2D.13: enriched, WBPaper00037950; WBPaper00040985; WBPaper00049334; 2 more
- F53A9.1: WBPaper00006525 | enriched, WBPaper00026980; WBPaper00065841
- mboa-6: WBPaper00006525; WBPaper00025129
- tre-4: WBPaper00006525; WBPaper00041915 | enriched, WBPaper00040985; WBPaper00049334; WBPaper00051039
- dod-23: enriched, WBPaper00026980; WBPaper00049334; WBPaper00050990; 2 more
- bpnt-1: WBPaper00006525 | enriched, WBPaper00026980; WBPaper00029359
- sma-6: WBPaper00003859; WBPaper00005021; WBPaper00041590 | enriched, WBPaper00026980; WBPaper00029359; WBPaper00050990; 1 more
- mdf-1: WBPaper00031557
- daf-8: WBPaper00035610 | enriched, WBPaper00046338
- hpk-1: WBPaper00053206 | enriched, WBPaper00040985
- prel-1 (PRELI/MSF1 domain-containing protein): WBPaper00006525 | enriched, WBPaper00026980; WBPaper00029359
- nhr-154: WBPaper00036257 | enriched, WBPaper00046338
- tomm-40: WBPaper00038075
- clh-2: partial, WBPaper00004423
- ltah-1.2: WBPaper00006525; WBPaper00041915 | enriched, WBPaper00026980; WBPaper00029359; WBPaper00037950; 1 more
- alg-1 (Protein argonaute-1): WBPaper00040911; WBPaper00065028
- daf-3: WBPaper00002915 | enriched, WBPaper00046338
- nhr-183: enriched, WBPaper00040985; WBPaper00046338; WBPaper00051039
- warf-1: enriched, WBPaper00026980; WBPaper00049334; WBPaper00050990; 2 more
- lin-56: enriched, WBPaper00026980; WBPaper00040985; WBPaper00050990
- B0024.4: enriched, WBPaper00037950; WBPaper00050990; WBPaper00051039; 1 more
- cyp-14A4: WBPaper00056290
- nhr-17: WBPaper00006525; WBPaper00027076
- C18E9.5: enriched, WBPaper00037950; WBPaper00051039; WBPaper00051245; 1 more
- dig-1: WBPaper00006525; WBPaper00028377
- mir-57: WBPaper00032329; WBPaper00037133
- F53A9.6: enriched, WBPaper00026980; WBPaper00040985; WBPaper00065841
- fat-2: WBPaper00006525 | enriched, WBPaper00029359; WBPaper00037950; WBPaper00051039
- irg-7: enriched, WBPaper00037950; WBPaper00051039; WBPaper00065841 | partial, WBPaper00050776
- cnc-4 (CaeNaCin (Caenorhabditis bacteriocin)): WBPaper00035424 | enriched, WBPaper00037950
- col-76: enriched, WBPaper00049334; WBPaper00050990; WBPaper00051039; 1 more
- clec-7: enriched, WBPaper00026980; WBPaper00037950; WBPaper00049334; 1 more
- cyn-6: WBPaper00005482 | enriched, WBPaper00026980; WBPaper00037950; WBPaper00040985; 1 more
- nhr-108: WBPaper00029055; WBPaper00041256 | enriched, WBPaper00037950; WBPaper00046338; WBPaper00050990
- dlc-2: WBPaper00039784
- vps-33.1: WBPaper00045828; WBPaper00050040
- cdf-1: WBPaper00005255; WBPaper00042445
- nep-17: WBPaper00028802 | enriched, WBPaper00028802; WBPaper00037950; WBPaper00051039; 1 more
- eaf-1 (Ell-associated factor Eaf): WBPaper00040146 | enriched, WBPaper00026980
- amx-3: enriched, WBPaper00037950; WBPaper00050990; WBPaper00051039; 1 more
- swsn-9: WBPaper00046494 | enriched, WBPaper00026980
- sel-10: WBPaper00030844
- hut-1: WBPaper00032977 | enriched, WBPaper00040985
- ttr-46: enriched, WBPaper00026980; WBPaper00037950; WBPaper00049334; 2 more
- C03B1.14: enriched, WBPaper00037950; WBPaper00049334; WBPaper00050990; 1 more
- gfi-1: WBPaper00033065 | enriched, WBPaper00037950; WBPaper00040985; WBPaper00051039
- plag-15: WBPaper00061595
- ftn-1: WBPaper00028919; WBPaper00031227; WBPaper00040863; 2 more | enriched, WBPaper00026980; WBPaper00049334; WBPaper00051245; 1 more | partial, WBPaper00024456
- unc-68: WBPaper00002749
- lon-1: WBPaper00005325 | enriched, WBPaper00026980; WBPaper00029359
- epi-1 (Laminin-like protein epi-1): WBPaper00006014
- ttm-1: WBPaper00042445 | enriched, WBPaper00040985
- clec-186: enriched, WBPaper00028802; WBPaper00049334; WBPaper00050990; 2 more
- aqp-10: enriched, WBPaper00026980; WBPaper00037950; WBPaper00049334; 1 more
- R07B7.10: enriched, WBPaper00026980; WBPaper00029359; WBPaper00037950; 1 more
- cab-1: enriched, WBPaper00051039; WBPaper00051245
- mcm-4: WBPaper00037904 | enriched, WBPaper00026980
- dylt-1: WBPaper00039784 | enriched, WBPaper00026980
- nmy-2: WBPaper00006525 | partial, WBPaper00051366
- tat-2: WBPaper00032240; WBPaper00035064; WBPaper00040902 | enriched, WBPaper00029359 | partial, WBPaper00006525
- znf-207: WBPaper00006525; WBPaper00051282
- rfl-1: WBPaper00006525; WBPaper00033469 | enriched, WBPaper00026980
- nhr-84: WBPaper00003754 | enriched, WBPaper00046338
- clp-1: WBPaper00040962
- inx-2: WBPaper00034741 | enriched, WBPaper00037950
- F54D5.4: enriched, WBPaper00026980; WBPaper00037950; WBPaper00049334; 2 more
- mep-1: WBPaper00006525; WBPaper00041419 | enriched, WBPaper00029359
- bec-1: WBPaper00006070; WBPaper00026705 | partial, WBPaper00006525
- numr-1: WBPaper00036303 | enriched, WBPaper00050990
- nhr-22: WBPaper00006525; WBPaper00003754; WBPaper00006194 | enriched, WBPaper00046338; WBPaper00050990
- cyp-35A3: WBPaper00029387 | enriched, WBPaper00028802; WBPaper00049334
- clc-1: enriched, WBPaper00026980; WBPaper00037950; WBPaper00049334; 3 more
- wrk-1 (Ig-like domain-containing protein): WBPaper00028566; WBPaper00033047 | enriched, WBPaper00026980
- sdpn-1: WBPaper00005281; WBPaper00050114 | enriched, WBPaper00026980; WBPaper00037950; WBPaper00051039; 1 more
- F49F1.5: enriched, WBPaper00026980; WBPaper00037950; WBPaper00049334
- cuc-1: WBPaper00003292 | enriched, WBPaper00026980; WBPaper00037950; WBPaper00051039
- ser-6: WBPaper00040457
- arf-1: WBPaper00006525; WBPaper00024631; WBPaper00030963; 1 more | enriched, WBPaper00026980
- abtm-1: WBPaper00038292
- ZC328.3: WBPaper00006525 | enriched, WBPaper00050990; WBPaper00051039
- plpp-1.2: enriched, WBPaper00026980; WBPaper00037950; WBPaper00040985; 2 more
- ubh-4: WBPaper00042588; WBPaper00066060
- rpia-1: WBPaper00006525 | enriched, WBPaper00026980; WBPaper00037950 | partial, WBPaper00002318
- ets-10: WBPaper00056939 | partial, WBPaper00056939
- dhhc-2: enriched, WBPaper00040985; WBPaper00046338; WBPaper00050990; 1 more
- zip-3: enriched, WBPaper00037950; WBPaper00046338; WBPaper00049334; 1 more
- mboa-7: WBPaper00031342 | enriched, WBPaper00037950; WBPaper00050990
- R12E2.11: WBPaper00035098 | enriched, WBPaper00026980
- dut-1: WBPaper00005281 | enriched, WBPaper00051245
- vit-6: WBPaper00006525 | enriched, WBPaper00026980; WBPaper00028802; WBPaper00051039; 1 more
- nhr-111 (Nuclear hormone receptor family member nhr-111): WBPaper00041200
- npr-13 (G-protein coupled receptors family 1 profile domain-containing protein;G_PROTEIN_RECEP_F1_2 domain-containing protein): WBPaper00006525 | enriched, WBPaper00049334
- arl-1: WBPaper00006525; WBPaper00024631
- kreg-1: enriched, WBPaper00026980; WBPaper00037950; WBPaper00065841
- cyp-25A2: enriched, WBPaper00037950; WBPaper00049334; WBPaper00050990; 2 more
- ipla-7: WBPaper00005281 | enriched, WBPaper00026980; WBPaper00037950; WBPaper00051039
- F17C11.12: enriched, WBPaper00026980; WBPaper00037950; WBPaper00040985; 3 more
- nhx-5: WBPaper00049870 | enriched, WBPaper00050990
- cwn-2: WBPaper00028436; WBPaper00035405; WBPaper00037046; 2 more | enriched, WBPaper00037950 | partial, WBPaper00040343; WBPaper00043969
- hsp-90: WBPaper00006525; WBPaper00002044; WBPaper00043909 | partial, WBPaper00033089
- picd-1: WBPaper00064284
- R09F10.1: enriched, WBPaper00026980; WBPaper00028802; WBPaper00037950; 4 more
- vps-53: WBPaper00038455
- skr-9: partial, WBPaper00005128
- gst-22: enriched, WBPaper00026980; WBPaper00037950; WBPaper00049334; 3 more
- T10B11.6: WBPaper00006525; WBPaper00038444 | enriched, WBPaper00029359; WBPaper00040985
- pgp-1: WBPaper00001717; WBPaper00024561 | enriched, WBPaper00037950; WBPaper00040985; WBPaper00049334; 1 more
- pals-17: WBPaper00065984 | enriched, WBPaper00026980; WBPaper00037950; WBPaper00049334; 1 more | partial, WBPaper00065984
- nhx-9: WBPaper00005421
- flr-4: WBPaper00025117; WBPaper00038347; WBPaper00055060 | enriched, WBPaper00037950; WBPaper00049334; WBPaper00050990; 1 more
- snpc-4: WBPaper00037946 | enriched, WBPaper00046338
- sur-5 (Acetoacetyl-CoA synthetase): enriched, WBPaper00029359; WBPaper00037950; WBPaper00040985; 2 more
- hpo-9: WBPaper00006525; WBPaper00062627
- acs-2: WBPaper00025114; WBPaper00026800 | enriched, WBPaper00026980
- aakg-4: partial, WBPaper00044832
- cogc-3: WBPaper00026979
- pycr-1: enriched, WBPaper00026980; WBPaper00037950; WBPaper00050990; 1 more
- tsp-1: WBPaper00066419 | enriched, WBPaper00037950; WBPaper00040985; WBPaper00050990; 2 more
- cwc-15 (Spliceosome-associated protein CWC15 homolog): WBPaper00038444 | enriched, WBPaper00026980
- nas-30: WBPaper00006525; WBPaper00035910 | enriched, WBPaper00029359
- srh-2: WBPaper00002634
- C14C11.4: enriched, WBPaper00037950; WBPaper00040985; WBPaper00049334; 2 more
- fln-1: partial, WBPaper00037051
- hgrs-1: WBPaper00026641
- spp-18: enriched, WBPaper00026980; WBPaper00037950; WBPaper00040985; 4 more
- nsy-7: WBPaper00032896
- bcat-1: WBPaper00006525; WBPaper00038444 | enriched, WBPaper00026980; WBPaper00040985; WBPaper00051039
- ilys-4: WBPaper00049981 | enriched, WBPaper00040985; WBPaper00051039
- rme-6: WBPaper00025193
- clec-26: enriched, WBPaper00026980; WBPaper00049334; WBPaper00050990; 1 more
- qua-1: partial, WBPaper00027129
- ceh-44: WBPaper00006525; WBPaper00029055 | enriched, WBPaper00046338
- sma-3: WBPaper00005567; WBPaper00026644; WBPaper00046090 | enriched, WBPaper00046338; WBPaper00050990
- F23A7.4: enriched, WBPaper00026980; WBPaper00061651
- maoc-1: WBPaper00035972; WBPaper00050824 | enriched, WBPaper00026980; WBPaper00037950; WBPaper00051039; 1 more
- aqp-4: WBPaper00029039 | enriched, WBPaper00051039; WBPaper00051245
- lin-12 (lin-12/Notch intracellular domain): WBPaper00002277 | enriched, WBPaper00050990
- pst-2: WBPaper00035477; WBPaper00036358
- ahcy-1: WBPaper00006525 | enriched, WBPaper00026980; WBPaper00029359
- pmr-1 (Calcium-transporting ATPase): WBPaper00006525; WBPaper00024915
- daf-5: WBPaper00006391 | enriched, WBPaper00040985
- klf-3: WBPaper00033136; WBPaper00039810; WBPaper00042262; 1 more | enriched, WBPaper00026980; WBPaper00040985; WBPaper00046338
- spp-5 (Saposin B-type domain-containing protein): WBPaper00066889; WBPaper00035289 | enriched, WBPaper00026980; WBPaper00037950; WBPaper00051039; 2 more
- dpy-11: WBPaper00006525; WBPaper00050747 | enriched, WBPaper00026980; WBPaper00029359
- ifd-2: WBPaper00006525; WBPaper00059330 | enriched, WBPaper00026980; WBPaper00037950; WBPaper00051039; 1 more | partial, WBPaper00024590
- F20D6.5: enriched, WBPaper00029359; WBPaper00037950
- phaf-1: WBPaper00066888
- jmjd-1.2 (JmjC domain-containing protein;Lysine-specific demethylase 7 homolog): WBPaper00050709 | enriched, WBPaper00026980
- H41C03.3: enriched, WBPaper00037950; WBPaper00040985; WBPaper00050990; 1 more
- fbxc-58: WBPaper00055957 | enriched, WBPaper00037950; WBPaper00049334; WBPaper00050990
- cdo-1: WBPaper00006525 | enriched, WBPaper00026980; WBPaper00037950
- cul-2: WBPaper00003829
- R13H4.5: enriched, WBPaper00026980; WBPaper00040985 | partial, WBPaper00005281
- crn-6: enriched, WBPaper00037950; WBPaper00050990; WBPaper00051039; 1 more
- Y56A3A.22: WBPaper00061045 | enriched, WBPaper00026980
- cyp-25A3: enriched, WBPaper00037950; WBPaper00051245
- ugt-9: enriched, WBPaper00026980; WBPaper00037950; WBPaper00051039; 1 more
- cdd-2: WBPaper00005385 | enriched, WBPaper00026980
- tra-3: WBPaper00040962
- kqt-3: WBPaper00025059 | enriched, WBPaper00040985; WBPaper00051039
- cgr-1: WBPaper00026855 | enriched, WBPaper00026980; WBPaper00037950; WBPaper00050990; 1 more
- abhd-5.2: WBPaper00046951 | enriched, WBPaper00026980; WBPaper00040985
- usp-46: WBPaper00038120
- lap-1 (Leucine aminopeptidase 1): WBPaper00004658 | enriched, WBPaper00051245
- eef-1A.1 (Elongation factor 1-alpha): WBPaper00006525; WBPaper00002044; WBPaper00048645; 1 more | enriched, WBPaper00061651
- pgp-11: WBPaper00006525; WBPaper00024561
- acox-1.5: enriched, WBPaper00037950; WBPaper00049334; WBPaper00050990; 1 more
- nhr-71: WBPaper00029055 | enriched, WBPaper00029359
- plx-1: WBPaper00006525; WBPaper00005257 | enriched, WBPaper00029359
- crn-2: WBPaper00006525 | enriched, WBPaper00026980; WBPaper00029359 | partial, WBPaper00006525
- hosl-1: WBPaper00006525 | enriched, WBPaper00029359; WBPaper00050990
- C34E11.4: enriched, WBPaper00037950; WBPaper00049334; WBPaper00051039; 2 more
- mfb-1: WBPaper00006525; WBPaper00024548; WBPaper00046423 | enriched, WBPaper00029359
- C26B9.5: enriched, WBPaper00037950; WBPaper00049334; WBPaper00050990; 2 more
- gos-28: WBPaper00034768 | enriched, WBPaper00050990
- arf-6: WBPaper00024631
- ZK1320.3: WBPaper00003859 | enriched, WBPaper00037950; WBPaper00049334; WBPaper00051039; 1 more
- bath-47: WBPaper00006525 | enriched, WBPaper00029359; WBPaper00037950
- ads-1: WBPaper00006525 | enriched, WBPaper00029359; WBPaper00051039
- samt-1: WBPaper00006525 | enriched, WBPaper00037950; WBPaper00051039
- wts-1: WBPaper00034726 | enriched, WBPaper00050990
- acdh-3: WBPaper00006525 | enriched, WBPaper00026980; WBPaper00029359
- lec-12: enriched, WBPaper00049334; WBPaper00051245
- asna-1: WBPaper00006525; WBPaper00029101 | partial, WBPaper00002318
- sdz-24: enriched, WBPaper00026980; WBPaper00037950; WBPaper00051245; 1 more | partial, WBPaper00050770
- K09C4.1: enriched, WBPaper00037950; WBPaper00049334; WBPaper00050990; 1 more
- nhr-4: WBPaper00027076 | enriched, WBPaper00046338
- acs-1: WBPaper00028802; WBPaper00040893 | enriched, WBPaper00028802; WBPaper00040985; WBPaper00051039
- cnp-3: WBPaper00031862
- lbp-6: enriched, WBPaper00026980; WBPaper00037950; WBPaper00049334; 2 more
- kin-1: WBPaper00006525; WBPaper00049941 | enriched, WBPaper00029359
- apa-2: WBPaper00026667
- cbp-1: WBPaper00006525; WBPaper00057208
- slcr-46.3: enriched, WBPaper00026980; WBPaper00040985; WBPaper00050990; 1 more
- ent-2: WBPaper00024337 | enriched, WBPaper00040985
- nhr-176: WBPaper00029055 | enriched, WBPaper00026980; WBPaper00029359; WBPaper00037950; 5 more
- ceh-24: enriched, WBPaper00029359 | partial, WBPaper00029055
- C26C6.9: enriched, WBPaper00037950; WBPaper00049334; WBPaper00050990; 2 more
- del-5: WBPaper00064140 | enriched, WBPaper00026980; WBPaper00037950; WBPaper00050990; 1 more
- ilys-6 (Invertebrate-type lysozyme 6): WBPaper00049981
- oac-14: enriched, WBPaper00037950; WBPaper00040985; WBPaper00065841
- ctsa-2: WBPaper00003859 | enriched, WBPaper00037950; WBPaper00040985; WBPaper00049334; 2 more
- cnb-1: WBPaper00006525; WBPaper00005483 | enriched, WBPaper00040985
- ugt-39: enriched, WBPaper00050990; WBPaper00051039; WBPaper00061340
- rpn-10: WBPaper00049177
- aagr-3: WBPaper00006525 | enriched, WBPaper00029359; WBPaper00037950
- hsp-3: WBPaper00006525; WBPaper00031857; WBPaper00048645 | enriched, WBPaper00029359; WBPaper00037950
- T05C3.6: enriched, WBPaper00037950; WBPaper00049334; WBPaper00050990; 1 more
- egli-1: WBPaper00006525; WBPaper00025129 | enriched, WBPaper00026980; WBPaper00040985; WBPaper00050990
- myo-2: uncertain, WBPaper00002011
- app-1: WBPaper00004924
- odd-2: WBPaper00006353 | enriched, WBPaper00037950; WBPaper00065841 | partial, WBPaper00065912
- dve-1: WBPaper00006525; WBPaper00041419; WBPaper00029055 | enriched, WBPaper00029359; WBPaper00051039
- col-89: WBPaper00006525; WBPaper00046170
- skr-8: partial, WBPaper00005128
- lbp-5 (Fatty acid-binding protein homolog 5): WBPaper00006525; WBPaper00039781 | enriched, WBPaper00029359; WBPaper00037950; WBPaper00049334

Identifier: WBbt:0005772
Parent terms: is a organ; part of digestive tract; part of alimentary system
Child terms with annotated genes: intestinal lumen (1); intestinal cell (612); intestinal muscle (930)
